Organism: Homo sapiens
Source: DSigDB
Evidence: ChEMBL activity

Targets (3):
- CYP2C19 (cytochrome P450 family 2 subfamily C member 19): Potency 125.9 nM; AC50 125.89 nM
- CYP2C9 (cytochrome P450 family 2 subfamily C member 9): AC50 794.33 nM; Potency 794.3 nM
- CYP1A2 (cytochrome P450 family 1 subfamily A member 2): AC50 3981.07 nM

Compound: NS 1619
